Set: rbp2
Species: Homo sapiens
Database: Harmonizome dataset GeneRIF Biological Term Annotations
Description: retinol binding protein 2, cellular. RBP2 is an abundant protein present in the small intestinal epithelium. It is thought to participate in the uptake and/or intracellular metabolism of vitamin A. Vitamin A is a fat-soluble vitamin necessary for growth, reproduction, differentiation of epithelial tissues, and vision. RBP2 may also modulate the supply of retinoic acid to the nuclei of endometrial cells during the menstrual cycle. [provided by RefSeq, Jul 2008] (NCBI Entrez Gene Database, 5948)
Set type: biological term
Association: gene-biological term associations from literature-supported statements describing functions of genes
Measurement: association by literature curation

Genes (11):
KDM1A, KDM5A, MAD1L1, MIR212, MORF4L1, RBL2, RBP2, RUNX2, SETD7, TERT, VEGFA
